# Pseudopseudohypoparathyroidism

Organism: Homo sapiens
Source: Orphanet rare diseases and associated genes

Pseudopseudohypoparathyroidism (pseudo-PHP) is a disease characterized by a constellation of clinical features collectively termed Albright hereditary osteodystrophy (AHO) but no evidence of resistance to parathyroid hormone (PTH), which is seen in other forms of pseudohypoparathyroidism (PHP).

Associated genes (1):
- GNAS (GNAS complex locus): disease-causing germline mutation(s) (loss of function)

Identifier: ORPHA:79445
Parent terms: is a Pseudohypoparathyroidism; is a Acromelic dysplasia; is a Syndromic obesity; is a Imprinting disorders; is a Pseudohypoparathyroidism with Albright hereditary osteodystrophy
